# GGUUGGG

Organism: Mus musculus
Source: miEAA, miRBase Seed family mature

microRNAs (1):
mmu-miR-92a-1-5p
